cellular macromolecule biosynthetic process (GO:0034645)
Caenorhabditis elegans, WormEnrichr library GO Biological Process 2018

Set type: genes annotated to a Gene Ontology biological process

Genes (72):
- mrpl-55 (39S ribosomal protein L55, mitochondrial)
- Y116F11A.1 (ATP-dependent DNA helicase)
- crn-1 (Flap endonuclease 1)
- eif-2beta (Eukaryotic translation initiation factor 2 subunit 2)
- ash-2 (B30.2/SPRY domain-containing protein;Set1/Ash2 histone methyltransferase complex subunit ash-2)
- mrpl-41 (Large ribosomal subunit protein mL41)
- erfa-3 (GTP-eEF1A C-terminal domain-containing protein;Tr-type G domain-containing protein)
- mrps-7 (Small ribosomal subunit protein uS7m)
- rps-5 (Small ribosomal subunit protein uS7)
- utp-11 (putative U3 small nucleolar RNA-associated protein 11)
- rps-23 (Small ribosomal subunit protein uS12)
- hbs-1 (Tr-type G domain-containing protein)
- eef-1G (putative elongation factor 1-gamma)
- pola-1 (DNA polymerase)
- C11G6.2 (ATP-dependent DNA helicase)
- rpl-24 (Large ribosomal subunit protein eL24)
- rps-20 (Small ribosomal subunit protein uS10)
- eif-3.F (Eukaryotic translation initiation factor 3 subunit F)
- cgp-1 (GTP-binding protein cgp-1;GTP_EFTU_D3 domain-containing protein)
- ckk-1 (Calcium/calmodulin-dependent protein kinase kinase)
- top-1 (DNA topoisomerase 1)
- rps-4 (Small ribosomal subunit protein eS4)
- C37C3.2 (Eukaryotic translation initiation factor 5)
- F57B9.3 (RNA helicase)
- eef-2 (Elongation factor 2)
- rpa-1 (putative replication factor A 73 kDa subunit)
- eef-1A.1 (Elongation factor 1-alpha)
- hars-1 (Histidine--tRNA ligase)
- mrps-11 (Ribosomal protein S11)
- pelo-1 (Protein pelota homolog)
- tufm-1 (Elongation factor Tu, mitochondrial)
- cdt-1 (CDT1 Geminin-binding domain-containing protein)
- Y48A6B.3 (Putative H/ACA ribonucleoprotein complex subunit 2-like protein)
- T24G10.2 (DM2 domain-containing protein)
- K10C3.5 (Elongation factor-like 1;Tr-type G domain-containing protein)
- mrpl-24 (Large ribosomal subunit protein uL24m)
- dxbp-1 (DNA/RNA-binding protein Kin17 WH-like domain-containing protein)
- slfl-5 (Tr-type G domain-containing protein)
- pyp-1 (Inorganic pyrophosphatase 1)
- elpc-3 (Elongator complex protein 3)
- rsl-24D1 (putative ribosome biogenesis protein RLP24)
- asfl-1 (putative histone chaperone asf-1-like protein)
- nars-1 (Asparagine--tRNA ligase, cytoplasmic)
- rpl-10a (Large ribosomal subunit protein uL1)
- sars-1 (putative serine--tRNA ligase, cytoplasmic)
- snu-13 (Small nuclear ribonucleoprotein associated homolog 13)
- sig-7 (Peptidyl-prolyl cis-trans isomerase sig-7)
- rpsa-1 (Small ribosomal subunit protein uS2)
- lars-1 (Leucine--tRNA ligase)
- pif-1 (ATP-dependent DNA helicase;ATP-dependent DNA helicase PIF1)
- mrrf-1 (Ribosome-recycling factor, mitochondrial)
- rps-14 (Small ribosomal subunit protein uS11)
- eif-2Bdelta (Translation initiation factor eIF2B subunit delta)
- mrpl-51 (Large ribosomal subunit protein mL51)
- tufm-2 (protein-synthesizing GTPase)
- efsc-1 (Tr-type G domain-containing protein)
- glf-1 (Amine oxidase domain-containing protein)
- elpc-1 (Elongator complex protein 1)
- mrpl-1 (39S ribosomal protein L1, mitochondrial)
- eftu-2 (Tr-type G domain-containing protein)
- ZK973.1 (S1 motif domain-containing protein)
- rcq-5 (ATP-dependent DNA helicase)
- tsfm-1 (Elongation factor Ts, mitochondrial)
- rpl-7A (Large ribosomal subunit protein eL8)
- tofu-6 (Embryonic developmental protein tofu-6)
- rfc-4 (Replication factor C subunit 4)
- rars-1 (putative arginine--tRNA ligase, cytoplasmic)
- fars-1 (phenylalanine--tRNA ligase)
- tut-1 (Cytoplasmic tRNA 2-thiolation protein 1)
- mrps-12 (Small ribosomal subunit protein uS12m)
- ama-1 (DNA-directed RNA polymerase II subunit RPB1)
- mrpl-10 (Large ribosomal subunit protein uL10m)
